Organism: Mus musculus
Source: Gene Ontology annotations
Aspect: biological process
Evidence codes: IBA biological aspect of ancestor; IDA direct assay; IEA electronic annotation; IMP mutant phenotype; ISO sequence orthology; ISS sequence or structural similarity; NAS non-traceable author statement

Genes annotated directly (30):
- Rnf168 (ring finger protein 168): involved in, ISO
- Xrcc5 (X-ray repair complementing 5): involved in, NAS PMID:10207111; NAS PMID:9362500; IEA; ISS; 2 more
- Paxx (non-homologous end joining factor): involved in, IMP PMID:27798842; IMP PMID:28051062; IEA; ISS; 2 more
- Pnkp (polynucleotide kinase 3'- phosphatase): involved in, ISS; IBA; ISO
- Smarcal1 (SNF2 related chromatin remodeling ATPase like 1): involved in, IEA; ISO
- Nhej1 (non-homologous end joining factor 1): involved in, IMP PMID:27798842; IMP PMID:28051062; IBA; IEA; 3 more
- Xrcc6 (X-ray repair cross complementing 6): acts upstream of or within, IMP PMID:11751629 | involved in, NAS PMID:10207111; NAS PMID:9362500; IEA; ISS; 2 more
- Prkdc (protein kinase, DNA activated, catalytic polypeptide): acts upstream of or within, IMP PMID:23836881 | involved in, NAS PMID:10207111; IEA
- Lmna (lamin A): involved in, IEA; ISO
- Lig3 (ligase III, DNA, ATP-dependent): acts upstream of or within, IMP PMID:21655080
- Cyren (cell cycle regulator of NHEJ): involved in, IDA PMID:30017584; IMP PMID:30017584; ISS; IBA; 2 more
- Trp53bp1 (transformation related protein 53 binding protein 1): involved in, IDA PMID:20362325; IMP PMID:23333305; IEA; ISO
- Aste1 (asteroid homolog 1): involved in, IMP PMID:34354233; IEA; ISO
- Lig1 (ligase I, DNA, ATP-dependent): acts upstream of or within, IMP (occurs in fibroblast) PMID:21655080
- Psmd14 (proteasome (prosome, macropain) 26S subunit, non-ATPase, 14): involved in, ISS; IEA; ISO
- Aplf (aprataxin and PNKP like factor): involved in, ISS; IEA; ISO
- Setmar (SET domain without mariner transposase fusion): involved in, ISO
- Prpf19 (pre-mRNA processing factor 19): involved in, ISS; IEA; ISO
- Pola1 (polymerase (DNA directed), alpha 1): involved in, ISS; ISO
- Ercc1 (excision repair cross-complementing rodent repair deficiency, complementation group 1): involved in, IMP PMID:14690602; IEA; ISO
- Rnf8 (ring finger protein 8): involved in, IMP PMID:21857671; IMP PMID:22266820
- Kdm2a (lysine (K)-specific demethylase 2A): involved in, ISO
- Lig4 (ligase IV, DNA, ATP-dependent): acts upstream of or within, IMP (occurs in fibroblast) PMID:10823907; IMP (occurs in forebrain) PMID:16777961 | involved in, IMP (occurs in chromosome, telomeric region) PMID:12361565; IBA; IEA; ISO
- Ercc4 (excision repair cross-complementing rodent repair deficiency, complementation group 4): involved in, IMP PMID:14690602; IEA; ISO
- Poll (polymerase (DNA directed), lambda): involved in, ISS; IBA; IEA; ISO
- Xrcc1 (X-ray repair complementing 1): involved in, IEA
- Iffo1 (intermediate filament family orphan 1): involved in, ISS; ISO
- Mre11a (MRE11A homolog A, double strand break repair nuclease): involved in, ISS; IBA; IEA; ISO
- Mlh1 (mutL homolog 1): acts upstream of or within, IMP PMID:15084308
- Xrcc4 (X-ray repair complementing 4): acts upstream of or within, IMP (occurs in mature B cell) PMID:17713479 | involved in, ISS; IBA; IEA; ISO

Genes annotated directly: acts upstream of or within, ISO (5):
Dyrk1a Epc1 Kat5 Mbtd1 Rnf169

Genes annotated directly: involved in, IBA (6):
Dclre1a Dclre1b Dclre1c Dntt Polb Polm

Complexes and other annotated entities (3):
- Ercc1-Xpf endonuclease complex: involved in, IMP PMID:14690602
- DNA-dependent protein kinase complex: involved in, NAS PMID:10207111
- Ku70:Ku80 complex: involved in, NAS PMID:9362500

Further genes annotated to more specific terms (14):
- Bend2 (BEN domain containing 2)
- Ercc6 (excision repair cross-complementing rodent repair deficiency, complementation group 6)
- Ercc6l2 (excision repair cross-complementing rodent repair deficiency, complementation group 6 like 2)
- Ercc8 (excision repaiross-complementing rodent repair deficiency, complementation group 8)
- Helq (helicase, POLQ-like)
- Hmces (5-hydroxymethylcytosine (hmC) binding, ES cell specific)
- Nbn (nibrin)
- Plk1 (polo like kinase 1)
- Polq (polymerase (DNA directed), theta)
- Ppp1ca (protein phosphatase 1 catalytic subunit alpha)
- Rhno1 (RAD9-HUS1-RAD1 interacting nuclear orphan 1)
- Topbp1 (topoisomerase (DNA) II binding protein 1)
- Uvrag (UV radiation resistance associated gene)
- Zbtb7a (zinc finger and BTB domain containing 7a)

GO term: double-strand break repair via nonhomologous end joining
The repair of a double-strand break in DNA in which the two broken ends are rejoined with little or no sequence complementarity. Information at the DNA ends may be lost due to the modification of broken DNA ends. This term covers instances of separate pathways, called classical (or canonical) and alternative nonhomologous end joining (C-NHEJ and A-NHEJ). These in turn may further branch into sub-pathways, but evidence is still unclear.
Identifier: GO:0006303
Synonyms: NHEJ
Parent terms: is a double-strand break repair
Child terms with annotated genes: double-strand break repair via classical nonhomologous end joining (11); double-strand break repair via alternative nonhomologous end joining (9)
